Set: POLR2A brain mm9
Species: Mus musculus
Database: Enrichr library ENCODE TF ChIP-seq 2015
Set type: target genes near binding peaks of a transcription factor in ChIP experiments
Resource: http://genome.ucsc.edu/ENCODE/downloads.html

Genes (2000):
1110006O24Rik 1110038B12Rik 1700007L15Rik 1700008O03Rik 1700096K18Rik 2300009A05Rik 2310009B15Rik 2310011J03Rik 2310022A10Rik 2310033P09Rik 2310057M21Rik 2310069G16Rik 2410006H16Rik 2510039O18Rik 2610008E11Rik 2610035D17Rik 2610035F20Rik 2610318N02Rik 2810408M09RIK 2900060B14Rik 2900097C17RIK 3110001I22RIK 3830408C21Rik 4921524J17Rik 4930453N24Rik
4930471M09Rik 4930515G01Rik 4930520O04Rik 4933406C10Rik 4933421O10Rik 5031439G07Rik 5330413P13Rik 5330434G04Rik 5730409E04Rik 6230400D17Rik 6330549D23Rik 6430571L13Rik 9130401M01Rik 9330151L19Rik 9530059O14Rik A230070E04Rik A630066F11Rik A930011G23Rik A930019D19Rik Aacs Aars1 Abca3 Abcb4 Abcb6 Abcf1
Abhd16a Abhd2 Ablim3 Abraxas1 Abt1 Abtb1 Acadvl Accs Acer2 Acot1 Acox3 Acsf3 Actb Actn2 Actn4 Actr1a Actr1b Actr3b Adam11 Adam22 Adam23 Adamts2 Adamts1 Adarb2 Adat3
Adgrv1 Adipor1 Adnp Ado Adora2b Adsl Afap1l1 Afg3l1 Afg3l2 Agbl4 Ago3 Ahr Ahsa1 Aifm1 Ak3 Ak4 Akap10 Akap5 Akap6 Akirin1 Akr1e1 Alas1 Aldh3a2 Aldh6a1 Alg14
Alkbh1 Alkbh2 Amer3 Anapc4 Ankrd10 Ankrd26 Ankrd34b Ankrd39 Ankrd44 Ankrd50 Ankrd6 Ap1m1 Ap2m1 Ap2s1 Ap3b1 Ap3d1 Ap5s1 Apaf1 Apc Aph1b Api5 Appl1 Arf4 Arf5 Arfgef3
Arfip1 Por Arg2 Arhgap11a Arhgap10 Arhgap28 Arhgap33 Arhgap35 Arhgef10 Arid5b Arih2 Arl5a Arl5b Arl6ip4 Arl8a Armcx5 Arpc2 Arpc3 Arpc5l Arpin Arrb1 Arrdc3 Asap2 Asb6 Ascc2
Ascl1 Asic1 Asrgl1 Astn2 Atad2 Atad5 Atcay Atf6 Atg10 Atg101 Atl1 Atox1 Atp1a3 Atp1b2 Atp1b3 Atp5mc3 Atp5me Atp5mf Atp5mj Atp5mk Atp6v0b Atp6v0c Atp6v0c-ps2 Atp6v0d1 Atp6v1h
Atp7a Atp8a2 Atp8b5 Atrip Atxn10 Atxn7l3b Aurka B3galnt1 B3galnt2 B3galt4 B3gnt7 B4galt5 B4galt7 Bag2 Bahcc1 Baiap2 Bambi Bbln BC005561 BC017643 BC023829 BC026585 BC029722 BC052040 BC068157
Bcam Bcl2l13 Bcl3 Bicc1 Bid Bloc1s2 Bmerb1 Bmyc Bnip1 Bod1 Bola1 Borcs8 Bphl Bpnt1 Braf Brd1 Brd10 Brd7 Brinp2 Brk1 Brme1 Brms1 Brpf1 Brsk2 Bsn
Btbd17 Btbd3 Btbd7 Btbd8 Bub3 C1d Ca11 Ca8 Cables2 Cabyr Cacna1b Cacna2d2 Cadm2 Calm1 Camk1 Camk2a Camkv Camsap1 Capn7 Capns1 Capza2 Casd1 Casp2 Casp3 Casp7
Casp8ap2 Cbx4 Cbx5 Cbx7 Cby1 Ccdc126 Ccdc138 Ccdc149 Ccdc30 Ccdc43 Ccdc6 Ccdc69 Ccdc90b Ccnh Ccp110 Cct8 Ccz1 Cd164 Cdan1 Cdc37 Cdc37l1 Cdc42ep2 Cdca4 Cdh18 Cdh4
Cdk5 Cdkl1 Cds2 Celf5 Cenatac Cenpf Cenpt Cep120 Cep164 Cep192 Cep20 Cep63 Cep70 Cep72 Cers6 Cert1 Cfap20dc Cfdp1 Cgref1 Cgrrf1 Chaf1a Chd2 Chmp6 Chn1 Chp1
Chrm4 Chst1 Chst2 Chst5 Chsy1 Cisd1 Cited2 Cklf Clcn6 Clgn Clic4 Clstn2 Clvs1 Clxn Cnbd2 Cnn3 Cnot4 Cnot8 Cnrip1 Cnst Cobl Cog3 Cog7 Coil Col11a1
Col1a1 Colec12 Commd2 Commd5 Comtd1 Cops3 Cops5 Cops6 Copz1 Coq9 Coro1a Coro7 Cox6a1 Cox7c Cplane1 Cplx1 Cpm Cpne3 Cpsf4 Cpsf6 Crabp2 Crcp Creb5 Creld2 Crispld1
Crlf3 Crnkl1 Crot Crtc3 Cryl1 Csnk1g2 Csnk2a1 Csrnp2 Cst3 Cstf3 Cstpp1 Ctdp1 Cth Ctnnbip1 Ctnnd1 Ctnnd2 Ctns Ctsd Ctsl Ctsz Cttnbp2 Cxcr4 Cxxc5 Cyb5a Cyb5r3
Cyp20a1 Cyp26b1 Cyp2j6 Cyp4f17 D030056L22Rik D16Ertd472e D17H6S53E D930028M14Rik Dact1 Dag1 Dagla Dalrd3 Dand5 Dars2 Dcbld2 Dchs1 Dcps Dctn4 Dcun1d3 Dcun1d5 Ddb1 Ddi2 Ddit4 Ddt Ddx1
Ddx11 Ddx3x Ddx43 Ddx46 Ddx49 Ddx5 Ddx56 Cr2 Degs1 Depdc5 Depdc7 Deptor Desi1 Dgat2 Dgka Dgke Dgkq Dgkz Dglucy Dhdds Dhdh Dhrs4 Dhx33 Dhx35 Dhx36
Dhx37 Dhx40 Dhx9 Diaph1 Dkk1 Dlgap4 Dlgap5 Dlx1as Dlx5 Dmac1 Dmac2 Dnaaf10 Dnajb6 Dnajb9 Dnajc14 Dnajc25 Dnajc27 Dnajc28 Dnm1 Dnmbp Dnttip1 Doc2b Dock11 Donson Dscam
Dtx3 Dus1l Dusp23 Dusp26 Dusp3 Dusp7 Dvl2 Dym Dyrk3 Dzip1l E130008D07Rik E130114P18Rik E130308A19Rik E530011L22Rik Ece2 Ech1 Edc4 Eeig1 Eeig2 Efcab7 Efhd2 Efnb1 Ehd1 Ehd4 Eid1
Eid2 Eif1 Eif2a Eif3c Eif3g Elapor2 Elavl1 Elavl3 Elf1 Eloa Elob Eloc Elp4 Emc1 Emc2 Emc6 Emd Emid1 Emilin3 En1 Enah Eno2 Entrep2 Entrep3 Eogt
Nbl1 Epha3 Epha4 Epha8 Ephb1 Ephb3 Ephx4 Eprs1 Eps15 Eps15l1 Erfe Ergic3 Eri2 Ern1 Errfi1 Etnk1 Etv5 Exoc2 Exoc3 Exoc4 Exosc2 Exosc3 Extl3 Eya2 Ezh1
F2r F3 F8a Fa2h Faap100 Faap24 Fabp5 Fabp7 Fads2 Fam120c Fam131c Fam162a Fam163a Fam193b Fam20c Fam216a Fam229b Fam241b Fam3c Fam43a Fancc Farp1 Fars2 Farsb Fbl
Fbrsl1 Fbxo16 Fbxo2 Fbxo22 Fbxo25 Fbxo47 Fbxw2 Fcho1 Fez2 Fgd4 Fgf12 Fgf22 Fhdc1 Fhip2b Fhl4 Fip1l1 Fkbp3 Fkbp4 Fkbpl Flii Flt1 Flywch2 Fmc1 Fmnl2 Fndc3a
Fndc4 Fntb Fos Foxe3 Foxp4 Foxred1 Frmd6 Frmpd1 Frs2 Fsd1 Fsd1l Fst Fstl4 Fut4 Fxr2 Rufy3 G3bp1 Gabbr2 Gad1os Gadd45b Gadd45g Gadd45gip1 Azin2 Gal3st3 Galnt18
Galnt9 Gapdh Gatb Gatm Gca Gch1 Gcn1 Gdap1l1 Gdap2 Gdf6 Gdi2 Gem Gemin6 Gemin7 Get1 Ggnbp2 Gins2 Gins3 Gipc3 Gjd2os Gk5 Glipr2 Glis3 Glrx Glrx3
Gltp Glul Gm10190 Gm12669 Gm17769 Gm19710 Gm4013 Gm4925 Gm5129 Gm527 Gm5464 Gm5643 Gm6644 Gm7367 Gm9776 Gmfb Gmppb Gna12 Gnai2 Gnaz Gnb1 Gnb2 Gng3 Gnl1 Gnl2
Gnpda1 Gnpda2 Golph3 Golt1b Gosr1 Gpam Gpatch1 Gpc2 Gphr Gpi1 Gpr146 Gpr37 Gpr61 Gpr68 Gprasp1 Gprasp3 Gpt2 Gramd1a Grb14 Grcc10 Grik2 Grin1 Grip2 Gripap1 Grm7
Grpel1 Grsf1 Gsg1l Gstm5 Gstp1 Gtf2b Gtf2f2 Gtf3c1 Gtf3c3 Gulp1 Gyg1 H1f1 H1f4 H1f5 H2-Q4 H2ac10 H2ac13 H2ac15 H2ac22 H2ac25 H2ac4 H2ac7 H2ax H2bc11 H2bc14
H2bc8 H3c10 H3c11 H3c13 H3c2 H3c3 H3c4 H3c6 H3c8 H4c1 H4c14 H4c16 H4c2 H4c3 H4c4 H4c9 H6pd Hacd2 Hadh Hadhb Haus6 Hbs1l Hcfc1r1 Hcn2 Hcn3
Hcrtr2 Hdac1 Hdac11 Hdhd5 Hectd1 Helz Hemk1 Hes1 Hes5 Hhex Hibadh Higd2a Hint1 Hint2 Hint3 Hipk1 Hirip3 Hmcn1 Hmgb3 Hmgcll1 Hmgxb3 Hmx1 Hnrnpa0 Hnrnph2 Hook1
Hoxd8 Hpdl Hps6 Hras Hs1bp3 Hs6st1 Hsbp1 Hsd17b10 Hsp90ab1 Hsp90b1 Hspa12a Hspa5 Hspa8 Hspbap1 Hspbp1 Htatip2 Hyal2 Ica1l Icosl Id1 Id2 Idh3a Idh3b Ier3 Ier5
Ier5l Ifrd1 Ift172 Ift25 Igdcc3 Imp3 Igfbp4 Igfbpl1 Ighmbp2 Igsf3 Igsf8 Ildr2 Ilf2 Ina Inca1 Ino80 Ino80d Inpp1 Inpp5b Inpp5f Ipo13 Irak1 Ireb2 Irf2bpl Irf8
Iscu Isg20l2 Itga5 Itga8 Itga9 Itm2a Itm2b Itpk1 Itpka Itpr1 Itpripl2 Itsn2 Izumo4 Jdp2 Jmjd4 Jpt1 Jpt2 Kank2 Kansl2 Katnal2 Katnbl1 Kbtbd6 Kcna4 Kcnc1 Kcnj11
Kcnk5 Kcnn1 Kcnn3 Kcnq2 Kctd6 Kdr Khdrbs2 Khsrp Kif16b Kif17 Kif1a Kif1b Mpp1 Kif5b Sco1 Klf10 Klf16 Klf8 Klhl29 Klhl32 Krtcap2 Ky L3mbtl1 L3mbtl2 Lactb2
Larp6 Ldaf1 Ldah Lemd2 Leng8 Leprotl1 Letm1 Letm2 Lgi2 Lgmn LHFP Lhfpl2 Lhx1 Lhx9 Limch1 Limk1 Lin37 Tgs1 Lingo2 Lingo3 Tbx1 Lman2l Lmbrd1 Lmtk2 Lpgat1
Lpin1 Lppos Lratd1 Lrch1 Lrig1 Lrp11 Lrp3 Lrp6 Lrp8 Lrrc1 Lrrc20 Lrrc41 Lrrc59 Lrrc63 Lrrc7 Lrrc8a Lrrc8d Lrrfip1 Lrrk2 Lrrtm1 Lrrtm3 Lrtm2 Lsamp Lsm12 Lsm14b
Lsm5 Ltbp4 Ltv1 Luc7l2 Ly75 Lypla2 Lyplal1 Lysmd3 Lzts2 Lzts3 Mab21l2 Macf1 Macrod1 Mafb Mafg Mafk Magoh Magohb Malat1 Manba Maoa Map2 Map2k5 Map3k14 Map3k8
Map3k9 Map4k2 Mapk1ip1 Mapk7 Mapk8ip1 Marchf11 Masp1 Mast1 Mastl Mbnl3 Lpcat4 Mcam Mcm3ap Mcmdc2 Mcph1 Mcrip1 Mcts1 Mdm4 Me2 Med10 Med17 Med24 Med25 Med27 Med4
Meg3 Megf9 Meioc Mepce Metrn Mettl15 Mettl18 Mettl21a Mettl22 Mfap1b Mfng Micall1 Micu1 Micu3 Mief1 Mier2 Mipol1 Mir100hg Mir124-2hg Mir207 Mir320 Mir344g Mir484 Mir503hg Mir5122
Mir5126 Mir5130 Mir5131 Mir5133 Miso1 Mknk1 Mllt11 Mmadhc Mmgt1 Mmp11 Mmp15 Mmp17 Mnat1 Mnt Mob1b Mob2 Mob3c Mospd1 Pfn2 Mphosph10 Mphosph6 Mpv17l Mroh1 Mrpl13 Mrpl14
Mrpl16 Mrpl42 Mrpl49 Mrpl55 Mrpl9 Mrps12 Mrps18a Mrps2 Mrps25 Mrps26 Mrps5 Mrps6 Msh2 Msh5 Msh6 Msi2 Msmo1 Mtcl1 Mtcp1 Mtln Mtmr12 Mtmr3 Mtmr4 Mtmr7 Mto1
Mtr Mtss1 Mtss2 Mturn Mtx2 Mus81 Mybl2 Mycbp Mycbp2 Mycl Myef2 Myh9 Myl12b Myo5a Myrf Mzt2 Naa16 Nab2 Nabp1 Nabp2 Nacc1 Naglu Nanp Nans Nap1l3
Napa Napg Nat8l Naxe Nbea Nck1 Ncoa5 Ncor2 Ncs1 Ndfip1 Ndufa8 Ndufb10 Ndufb6 Ndufb8 Ndufb9 Ndufc1 Ndufv1 Ndufv2 Nebl Necap1 Nefl Nek1 Nek4 Nek7 Nelfa
Nemp2 Nes Neurl1b Neurl4 Neurod1 Nfat5 Nfatc2 Nfxl1 Nhp2 Ninj1 Nkap Nkd2 Nkiras2 Nkx6-1 Nkx6-2 Nlgn3 Nlk Nme2 Nme4 Nmt2 Nnat Nob1 Nop53 Notch3 Nphp1
Npl Npm3 Nprl3 Nptxr Npy Nr1h2 Nr2e1 Nrbf2 Nrbp1 Nrg3 Nrsn1 Nrsn2 Nrtn Nsfl1c Nsg2 Nsmce2 Ntmt1 Ntsr1 Nudt17 Nudt21 Nudt3 Nudt4 Nudt9 Nup188 Nup58
Nup93 Nup98 Nvl Nxn Nxpe3 Nxph4 Nynrin Oaz1 Oaz1-ps Obi1 Ogfod2 Olfml2b Onecut1 Onecut3 Id3 Orai1 Orc3 Orc5 Osbp Osbpl2 Osbpl7 Osgepl1 Osr2 Otud3 Oxa1l
Oxsr1 Pabir1 Pabpc1 Pacc1 Paf1 Paip2 Pak2 Palb2 Pals1 Papola Papolg Papss2 Paqr3 Paqr4 Paqr8 Paqr9 Pard6b Parm1 Parn Parp1 Parp12 Parp2 Parp6 Pawr Pbdc1
Pbk Pbx4 Pcdh19 Pcdhac2 Pcf11 Pcgf2 Pcna Pcnx4 Pcsk5 Pcsk6 Pcyt2 Pdcd2l Pde3b Pdia6 Pdlim1 Pdpr Pdxk Pdzd11 Pear1 Pebp1 Peds1 Peg3 Pelo Per1 Per3
Pex11a Pfdn1 Pfdn5 Pgap2 Pgm5 Pheta1 Phf12 Phf14 Phf19 Phf5a Phka1 Phldb1 Phlpp2 Phospho2 Pigu Pigx Pik3c3 Pim2 Pin1 Pip5k1a Pisd Pitpna Pitpnb Pitx3 Pla2g15
Plcb3 Plcg1 Plcl1 Pld2 Plekha1 Plekhb2 Plekhg2 Plekhh3 Plekhm1 Plekho2 Plin3 Plk3 Pllp Plpp4 Pls3 Plxdc2 Plxna4 Pmm1 Pmpca Pnma8a Pnpla3 Podn Poglut1 Pola2 Pold1
Pold4 Poldip2 Pole4 Polh Rpa2 Polr1e Polr1f Polr1h Polr2e Polr2f Polr2l Polr3a Polr3b Polr3f Pou4f1 Ppara Ppard Ppcs Ppdpf Ppic Ppid Ppie Ppm1k Ppm1l Ppme1
Ppp1r12c Ppp1r13b Ppp1r2 Ppp1r3c Ppp2r1a Ppp3cc Ppp4r2 Ppp4r4 Ppp6r1 Praf2 Prcc Prdm4 Prdm5 Prdm8 Prdx1 Prdx4 Prdx6 Prelid1 Prelid3b Prep Prepl Prickle1 Prkar2a Prkcsh Prkcz
Prkra Prmt9 Prokr1 Prorp Pros1 Prpf18 Prpf39 Prpf40a Prps1l3 Prr14l Prr7 Prrc2b Prxl2a Prxl2b Pskh1 Psma7 Psmb6 Psmc5 Psmd10 Psmd11 Psmd13 Psmd4 Psmd6 Psmg1 Psmg3
Pspc1 Ptger3 Ptms Ptpn21 Ptpn4 Ptpn5 Ptprm Ptpru Pus7 Pvr Pvt1 Pxmp2 Pxmp4 Tns1 Pygb Qpctl R3hdm4 Rab10 Rab11fip1 Rab11fip4 Rab11fip5 Rab1b Rab23 Rab26os Rab2a
Rab39a Rab39b Rab3d Rab3ip Rab43 Rab5c Rabif Rabl6 Rad23a Rad50 Rad51ap1 Rad51ap2 Rad51d Rad9b Ralgapa2 Ramacl Ramp2 Rap1a Rap1gap2 Rars2 Rasa2 Rasgef1c Rasl10a Rasl11b Rassf1
Rassf3 Rassf5 Raver1 Rbak Rbm11 Rbm15b Rbm17 Rbm4 Rbpms2 Rbsn Rc3h2 Rce1 Rell2 Reps2 Rer1 Retsat Rfc3 Rfwd3 Rfxap Rgl1 Rgs19 Rgs2 Rgs22 Rgs4 Rhbdl3
Rhod Rhoq Rhov Rint1 Rmp24 Rmst Rnd1 Rnd3 Rnf111 Rnf121 Rnf141 Rnf144a Rnf149 Rnf166 Rnf187 Rnf214 Rnf220 Rnf31 Rnf6 Rnu11 Robo4 Ror2 Rorb Rp2 Rpap1
Rpap3 Rpe Rpia Rpl34 Rpl34-ps1 Rpl39 Rpl4 Rpl7l1 Rpp25l Rpp40 Rprd1a Rprd2 Rps18 Rps19 Rps28 Rps6ka4 Rpusd1 Rrp12 Rrp7a Rsad1 Rsbn1l Rsrp1 Rtcb Rtf2 Rtl8a
Rtraf Rundc1 Rusc1 Rxylt1 Ryk Ryr1 S100a11 Saal1 Sack1d Sae1 Safb Samd10 Samd5 Sap30l Sars1 Sart3 Sbds Sbf2 Sbk1 Scaf8 Scamp4 Scamp5 Scara3 Scarb2 Sccpdh
Scfd1 Scml2 Scn1b Scrib Scyl2 Sdc1 Sdc4 Sec11a Sec11c Sec13 Sec14l2 Sec22b Sec24d Sec61a1 Sema4d Sema4g Sema5b Sema6b Sema7a Senp3 Sephs2 Septin11 Sergef Sertad3 Sesn2
Setd1a Setd3 Setdb2 Sf3a3 Sfrp1 Sfrp4 Sgcb Sgpl1 Sgsh Sgta Sh2b2 Sh2b3 Sh3bgrl2 Sh3bgrl3 Sh3bp4 Sh3bp5 Sh3gl3 Sh3glb1 Sh3glb2 Sh3pxd2a Shank1 Shcbp1l Shd Shisa4 Shisa5
Shisal2a Shld2 Sigmar1 Sir2l1 Six2 Six3 Skp1 Slc12a2 Slc16a10 Slc1a1 Slc22a23 Slc22a5 Slc25a12 Slc25a13 Slc25a17 Slc25a4 Slc27a2 Slc27a4 Slc29a3 Slc30a3 Slc31a2 Slc35b1 Slc35d2 Slc35e1 Slc35f4
Slc38a2 Sat2 Slc39a6 Slc39a9 Slc49a4 Slc5a3 Slc67a2 Slc7a4 Slc7a5 Slc9a7 Slco5a1 Slitrk1 Smad1 Smad4 Smad9 Smc5 Smg1 Smim18 Smim8 Smpd2 Smurf1 Smyd3 Sncaip Sned1 Snhg1 Snhg12
Snhg15 Snhg17 Snhg4 Snhg5 Snhg7 Snhg8 Snrnp27 Snrnp70 Snrpd1 Snrpd2 Snw1 Snx12 Snx14 Snx15 Snx18 Snx2 Snx29 Snx32 Snx6 Socs2 Socs5 Sod1 Sorbs2 Sorcs1 Sorl1
Sos2 Sox13 Sox4 Sox7 Sox8 Spag16 Spag9 Spata7 Spc24 Spcs2 Spire2 Spns2 Spock1 Spry1 Spryd4 Spsb2 Sptlc2 Sqle Sqstm1 Srebf2 Srgap3 Srpk2 Srprb Srrm4 Srsf2
Srsf7 Ss18l2 Ssna1 Ssr3 Ssrp1 Sstr4 St3gal1 St3gal3 St3gal4 St3gal6 St6gal2 St6galnac3 St7 St8sia6 Stam2 Stard10 Stard3nl Stard4 Stard5 Stat2 Steap1 Stk32b Stk35 Stk4 Stmn2
Stmp1 Stoml2 Strn Stt3a Stt3b Stx1a Stx8 Stxbp2 Styx Suco Sult4a1 Sumo2 Sumo3 Surf2 Sv2a Syk Syn1 Sync Syndig1l Syne1 Syngr3 Synm Synpo2 Synrg Syt3
Syt9 Tab3 Taco1 Tada2a Taf10 Taf11 Taf15 Taf3 Taf4b Taf6 Tal2 Tasor Tbce Tbl2 Tbrg4 Tceal5 Me1 Tcf15 Tcf19 Tcp1 Tcp11l2 Tcta Tctn3 Tdrkh Tedc2
Tent5a Tent5c Terb1 Terc Tesk1 Tex2 Tex26 Tex30 Tfb1m Tgfbr3 Tgoln2 Thap3 Thbs1 Thbs4 Thoc7 Thra Thsd7b Thumpd1 Tigd3 Tigd5 Timcc Tjp1 Tkt Tle2 Tm2d1
Tm7sf2 Tmbim4 Tmc7 Tmed1 Tmed10 Tmed2 Tmed3 Tmed4 Tmed8 Tmeff1 Tmem109 Tmem127 Tmem128 Tmem130 Tmem135 Tmem151a Tmem151b Tmem168 Tmem170 Tmem177 Tmem179 Tmem201 Tmem220 Tmem229b Tmem245
Tmem38a Tmem41a Tmem47 Tmem50b Tmem64 Tmem74 Tmtc1 Tmx1 Tmx2 Tmx4 Tnfrsf11a Tnfrsf12a Tnfrsf1b Tnfrsf22 Tnip2 Tnks Tnpo3 Tns3 Tob1 Toe1 Tom1 Tomm22 Tomm34 Tomm5 Top1mt
Top2a Top2b Tpcn1 Tpd52l2 Tpm1 Tpm4 Tra2a Traf2 Traf5 Trafd1 Trappc12 Trappc2b Trappc3 Trex1 Trim11 Trim3 Trim44 Trim45 Trio Trip13 Trmt10c Trp53bp1 Trp53i13 Trpm4 Tsacc
Tsen2 Tsfm Tsg101 Tshz3 Tsku Tsnax Tspan13 Tspan14 Tspan15 Tspan18 Tspan31 Tspan33 Tspoap1 Tspyl3 Tsr2 Ttc1 Ttc17 Ttc19 Ttf2 Ttll3 Tub Tuba1a Tubb2b Tubb6 Tubgcp2
Tubgcp3 Tubgcp4 Tut4 Tvp23a Twf1 Twist1 Twnk Txlng Txndc16 Txndc5 Txnip Txnl1 Txnrd3 Uaca Uba6 Ubb Ube2a Ube2h Ube2o Ube2q1 Ube2s Ubiad1 Ubl4a Ubl5 Ubqln2
Ubr4 Ubxn2a Ubxn6 Uck1 Uckl1 Ufm1 Uhmk1 Ulk1 Ulk3 Umps Unc13a Ung Upf1 Upf3b Uqcc2 Uqcc5 Urgcp Usp10 Usp12 Usp39 Usp5 Utp11 Utp20 Utp6 Uxs1
Vamp2 Vapb Vat1l Vcf2 Vcl Vcpip1 Vcpkmt Vdac1 Vdac2 Vezf1 Vgf Vim Vmp1 Vopp1 Vps13a Vps28 Vps35 Vps36 Vps37d Vps51 Vrk3 Vstm2l Vta1 Vwc2 Wapl
Wasf2 Washc5 Wdr13 Wdr17 Wdr31 Wdr44 Wdr70 Wdr74 Wdr86 Wdr91 Wipi1 Wnk1 Xab2 Xist Xkr8 Xpo6 Xrcc2 Ydjc Ypel3 Ythdf1 Ywhab Zbed5-ps Zbtb17 Zbtb18 Zbtb33
Zbtb45 Zbtb6 Zc3h11a Zc3h13 Zc3h8 Zc3hav1l Zc3hc1 Zc4h2 Zcchc9 Zcrb1 Zdhhc14 Zdhhc18 Zdhhc20 Zdhhc8 Zer1 Zfand1 Zfand4 Zfp111 Zfp113 Zfp120 Zfp146 Zfp24 Zfp251 Zfp28 Zfp316
Zfp324 Zfp334 Zfp369 Zfp36l1 Zfp395 Zfp40 Zfp418 Zfp426 Zfp449 Zfp473 Zfp493 Zfp518a Zfp575 Zfp599 Zfp62 Zfp658 Zfp661 Zfp688 Zfp712 Zfp764 Zfp770 Zfp780b Zfp783 Zfp786 Zfp799
Zfp9 Zfp938 Zfp939 Zfp940 Zfp964 Zfp974 Zfp994 Zfpl1 Zfta Zik1 Zkscan14 Zkscan6 Zmat4 Zmym1 Zmym4 Znhit3 Zranb2 Zscan21 Zscan26 Zswim3 Zswim6 Zwint Zyg11b Zzef1
